Relations of Homo sapiens ISG20L2 in MSigDB transcription factor motif sets, through Pathway Commons

ISG20L2 has its expression controlled by E4F1; EGR1; EGR2; EGR3; GABPA; GABPB2; STAT1.